Organism: Mus musculus
Source: Gene Ontology annotations
Aspect: biological process
Evidence codes: IDA direct assay; IEA electronic annotation

Genes annotated directly (2):
- Ccl11 (C-C motif chemokine ligand 11): involved in, IEA
- Fosl2 (fos-like antigen 2): acts upstream of or within, IDA PMID:30233597

Further genes annotated to more specific terms (9):
- Il13 (interleukin 13)
- Stat6 (signal transducer and activator of transcription 6)
- Il13ra2 (interleukin 13 receptor, alpha 2)
- Il13ra1 (interleukin 13 receptor, alpha 1)
- Shpk (sedoheptulokinase)
- Jak1 (Janus kinase 1)
- Cd300lf (CD300 molecule like family member F)
- Alox15 (arachidonate 15-lipoxygenase)
- Il4ra (interleukin 4 receptor, alpha)

GO term: response to interleukin-13
Any process that results in a change in state or activity of a cell or an organism (in terms of movement, secretion, enzyme production, gene expression, etc.) as a result of an interleukin-13 stimulus.
Identifier: GO:0035962
Synonyms: response to IL-13
Parent terms: is a response to cytokine
Child terms with annotated genes: cellular response to interleukin-13 (9)
